Organism: Homo sapiens
Source: Harmonizome
Chemical ligand-receptor interactions curated by experts

[18F]MK-1312: GRM1
[14C]metformin: SLC47A1
[125I]ZM-241385: ADORA2A
[Met5]dynorphin-(1-17): OPRK1
latanoprost (free acid form): PTGFR
(3S)-4-({[2-(4-fluoro-3-methylphenyl)-4-methyl-6-(propan-2-yl)phenyl]methoxy}(hydroxy)phosphoryl)-3-hydroxybutanoic acid: HMGCR
N-methyl-SSR504734: SLC6A9
2-thio-UDP: P2RY14
[3H]eletriptan: HTR1B, HTR1D
dNal-cyc(Cys-Tyr-dTrp-Orn-Val)-Nal-NH2: NMBR
[3H]nisoxetine: SLC6A2
[3H]SB-733993: SLC6A9
[3H]Lys-[des-Arg9]BK: BDKRB1
BPH-742: GGPS1
[3H]nicotine: CHRNA4
[125I]thyroxine: SLCO1C1
[125I][Nle8 21 Tyr34]PTH-(1-34)-NH2 (rat): PTH1R, PTH2R
[125I]PD142308: CCKBR
[3H]methyllycaconitine: CHRNA10, CHRNA7, CHRNA9
galanin(9-25) (rat/mouse): GALR2
[Sar1 Ala8]Ang-II: AGTR1
Des-AA5-[D-Trp8]SRIF: SSTR1, SSTR3, SSTR4, SSTR5
Des-Ala1 2 5-[D-Trp8 IAmp9]SRIF: SSTR1
[3H]sumatriptan: HTR1B, HTR1D
[125I]GDNF (rat): GFRA1
L-750 667: DRD4
[3H]UBP310: GRIK1, GRIK3
[Ile5 Trp23]PTHrP-(3-36) (human): PTH1R, PTH2R
grifolic acid methyl ether: FFAR4
[3H]JNJ 7777120: HRH4

Collection: Guide to Pharmacology Chemical Ligands of Receptors
